GO term: positive regulation of chondrocyte hypertrophy
Species: Rattus norvegicus
Database: Gene Ontology annotations
Description: Any process that activates or increases the frequency, rate or extent of chondrocyte hypertrophy.
Identifier: GO:1903043
Synonyms: up regulation of chondrocyte hypertrophy; up-regulation of chondrocyte hypertrophy; upregulation of chondrocyte hypertrophy
Parent terms: is a positive regulation of cell growth; is a positive regulation of developmental growth; is a positive regulation of chondrocyte development; is a regulation of chondrocyte hypertrophy
Regulates: positively regulates chondrocyte hypertrophy
Aspect: biological process
Evidence codes: ISO sequence orthology

Genes annotated directly (1):
- Smad7 (SMAD family member 7): involved in, ISO
